# Tcte1

Organism: Mus musculus
Source: miEAA, miRTarBase mature

microRNAs (11):
mmu-miR-466f-3p mmu-miR-3572-3p mmu-miR-362-3p mmu-miR-329-3p mmu-miR-3971 mmu-miR-466i-3p mmu-miR-342-3p mmu-miR-677-5p mmu-miR-760-5p mmu-miR-452-5p mmu-miR-741-3p
